Relations of Homo sapiens OR52N1 in curated interaction databases, through Pathway Commons

OR52N1 interacts with RNF123 (BioGRID) [PMID 29676528].